Organism: Saccharomyces cerevisiae S288C
Source: Gene Ontology annotations
Aspect: biological process
Evidence codes: IEA electronic annotation

Genes annotated directly (2):
- DIC1 (Dic1p): involved in, IEA
- OAC1 (Oac1p): involved in, IEA

GO term: oxaloacetate(2-) transmembrane transport
The directed movement of oxaloacetate(2-) across a membrane.
Identifier: GO:1902356
Parent terms: is a oxaloacetate transport; is a carboxylic acid transmembrane transport
